# hair cell differentiation

Organism: Xenopus laevis
Source: Gene Ontology annotations
Aspect: biological process
Evidence codes: IEA electronic annotation

The process in which a relatively unspecialized cell acquires specialized features of a hair cell.

Genes annotated directly (2):
- celsr2.L (cadherin EGF LAG seven-pass G-type receptor 2 L homeolog): acts upstream of or within, IEA
- ercc2.L (excision repair cross-complementation group 2 L homeolog): acts upstream of or within, IEA

Further genes annotated to more specific terms (3):
jag1.L, jag1.S, slc44a4.L

Identifier: GO:0035315
Parent terms: is a epidermal cell differentiation; is a neuron differentiation
Child terms with annotated genes: inner ear auditory receptor cell differentiation (2); neuromast hair cell differentiation (1)
